Transcription factor: NCOA3 (nuclear receptor coactivator 3)
Species: Homo sapiens
Database: ChEA3 tissue library, hematopoietic
Content: genes co-expressed with the factor in samples of this tissue

Co-expressed genes (300):
FCMR, TRAJ12, TRAJ59, TRDV3, RP1-172N19.1, LOC100421166, TRAJ10, TRAJ57, TRAJ58, BLK, RALGPS2, TBC1D27P, ETS1, MS4A1, FCRLA, RP11-820I16.2, BMF, TBC1D9, IKZF3, RP11-746M1.2, TRAJ56, RP11-328P23.3, TRAJ61, CYTH1, CARD11,
RPL34P17, VOPP1, IFT54, AC010086.1, CD79A, RP11-5O23.1, SRMS, RP11-395A23.1, RP11-1H15.1, CELSR1, SP140, SPOCK2, ID3, SYT2, MED13, STX7, IGHM, DEFA11P, ZNF614, RP11-815I9.3, CDK14, TRAJ22, AC005040.3, EDA2R, CBX7,
RP13-93L13.1, WHRN, ZNF154, TLR6, RP11-311B14.1, TNFRSF13B, SLC25A31, SIT1, COL9A3, LNPEP, ATM, GGA2, MRPS21P1, BTLA, AC012354.8, ARID5B, CNR1, MRGPRX4, TLR10, CXCR5, SSH2, KLHL14, ENPP7P11, RP11-274B21.12, BCL2,
TRAJ1, ZFYVE9P2, RP11-504P24.3, ABCA1, CLEC17A, SH3BP5, NKTR, RP11-392O18.2, CLMN, MUC6, MTND4P23, UTRN, GVINP1, ARHGAP24, FAM241A, TNFRSF13C, IGLVVI-22-1, CLLU1-AS1, SYNE2, SETX, RP13-346H10.2, TMOD2, TRAJ50, ST6GAL1, PLEKHA2,
ZNF271P, FAM185A, OGT, PRKCB, ZBTB32, PRPF38B, SIPA1L3, TLR9, TRAJ30, TRAJ2, PDP1, NAPSB, ADTRP, RP11-1166P10.8, WASHC4, RP11-677M14.5, RAPGEF1, RASSF3, HNRNPH1, RP11-231C14.8, TBC1D28, FCER2, REL, INPP5F, AC090625.1,
KYNUP3, ZNF217, RPL18AP17, NKAIN4, ATXN3, MT-ND6, AC026150.6, PLEKHG1, MTRNR2L1, NUAK2, RUBCNL, ERG, MICF, HLA-DQA1, IPMK, IGHVII-33-1, MTRF1, LHX4, RASGRF1, RIPOR2, FNBP4, TRAJ4, WDFY4, BLOC1S6, DOCK10,
YTHDC1, BTG2, RP1-151B14.9, PPFIBP2, POU2F2, PPP2R5C, RPL12P29, OR2AT1P, RESF1, CLEC2D, FCRL2, KMT2A, TNPO1P1, ADD3, IFNA21, ZBTB24, RP11-290L1.4, SGPP1, BOD1L1, PRSS1, SPTBN5, PHB1P5, GRM4, ZNF570, RP11-55J15.2,
GABRB2, RPL7P7, ASS1P4, PGAM1P12, PPP1R16B, RP11-404F10.5, PRDM2, S1PR1, BIRC3, MTRNR2L11, PARP14, OR1S1, SLC23A2, XXBAC-BPG248L24.10, DDX60L, CBLN3, YJEFN3, TRAJ36, ASTN2, RP11-268I9.4, MPEG1, SEMA6A, MEF2A, MAB21L3, IGLJ1,
WNT16, RP11-10L12.1, SMCHD1, FBXO2, CCDC191, GSK3B, PRRC2C, CD200, RNF19A, SLAMF6, RP11-368M16.6, PTCHD3P1, MTATP6P24, VPS13C, RORA, VTN, PTPRC, TRAJ60, AKAP13, ZBTB18, IFNLR1, AFTPH, NFAT5, RP11-378J18.6, RP5-933K21.2,
PALM2AKAP2, LBH, RP5-1155K23.4, EPM2AIP1, PAPOLA, SFT2D2, ABCB4, RP11-142C4.4, PRAG1, TRAJ16, CTB-23I7.2, THAP1, BAIAP3, ANKRD33B, LL22NC03-88E1.17, NDUFA9P1, TRPS1, CXCR4, RP11-475D10.5, SLC38A1, TRBV29-1, IL24, ZNF831, EEIG1, KDM7A,
RIMKLB, EVPLL, CTA-150C2.20, LY9, RP11-797H7.1, PRELID3BP4, ZFP36L1, CTD-2547E10.5, TUT4, TRAJ5, SMG1P1, LRIG1, TRAJ3, KATNAL2, SRSF5, CFLAR, RAB30, RP11-104D21.1, CREB1, BPTF, TRAJ48, MT-ATP8, AC104073.1, NOTCH2NLA, GDF7,
CTC-360J11.4, KIF25, CTLA4, NMTRQ-TTG12-1, MTND5P25, SPAG17, LL22NC03-80A10.6, AIG1P1, GPHA2, E2F3P1, RP3-472M2.2, AC004893.10, GPR18, COPB2, SEMA4B, LSM1P1, ZNF778, FOXO1, GAPDHS, MTND6P5, RP11-241I20.4, RP11-140L24.3, RBM25, CES1P1, MTRNR2L12
